GO term: lamellipodium assembly
Species: Drosophila melanogaster
Database: Gene Ontology annotations
Description: Formation of a lamellipodium, a thin sheetlike extension of the surface of a migrating cell.
Identifier: GO:0030032
Synonyms: lamellipodium biosynthesis; lamellipodium formation
Parent terms: is a lamellipodium organization; is a plasma membrane bounded cell projection assembly
Aspect: biological process
Evidence codes: IBA biological aspect of ancestor; IEA electronic annotation; IMP mutant phenotype

Genes annotated directly (11):
- tsr (twinstar): involved in, IMP PMID:21205790
- Unc-115b (Uncoordinated 115b): involved in, IBA
- Arp3 (Actin-related protein 3): involved in, IMP PMID:39453414
- Arp2 (Actin-related protein 2): involved in, IMP PMID:39453414
- Unc-115a (Uncoordinated 115a): involved in, IBA
- Abi (Abelson interacting protein): involved in, IMP PMID:17804420
- Rac1 (Rac1): involved in, IMP PMID:15561773; IMP PMID:15936337; IEA
- SH3PX1 (SH3 and PX domain containing 1): involved in, IMP PMID:26459243
- SCAR (SCAR): involved in, IMP PMID:39453414
- Mtl (Mig-2-like): involved in, IMP PMID:15936337
- Rac2 (Rac2): involved in, IMP PMID:15936337; IEA
